Organism: Homo sapiens
Source: miEAA, miRPathDB GO Molecular function mature

microRNAs (4):
hsa-miR-6835-3p, hsa-miR-4763-5p, hsa-miR-19b-3p, hsa-miR-4727-5p

microRNA set: lysophospholipid acyltransferase activity
